JUND K562 HG19
Homo sapiens, ChEA3, ENCODE ChIP-seq library

Content: genes bound by the factor in one ENCODE ChIP-seq experiment

Putative targets (1827):
MIR4515, NUP85, TRMT2A, ELMO2, ZNF564, USP19, BACH2, SLU7, PDHB, FRMD6-AS1, DUSP9, IQCE, SUPT20H, ARL4D, FAM162A, STK38L, ANP32A, CLSTN1, TMEM143, SEC22B, ATF1, GOLT1B, REL-DT, METTL21A, POGZ,
YBEY, RBP5, CFH, RPS6, DPH1, RAB6B, TMEM45A, ZNF600, MAP3K6, DOCK9, CNP, C1QTNF2, ZNF875, IFT38, TSR2, IL11RA, KPNA6, JMJD4, PLRG1, YLPM1, JADE2, CYBRD1, E2F7, DNALI1, ACAP1,
MRPL1, ELOA, KXD1, ZNF440, FAM225B, CARD11, TAF1A, LNX1, PGBD1, RNPC3, RBM11, ROMO1, TSKU, NELFA, TSPAN12, NCOR1, ARMCX6, COCH, MLYCD, PIH1D1, PLCG2, VWA8, CNOT4, POGLUT2, MED9,
MRPL44, GLIPR1, COIL, MDP1, TCTA, SMS, DCAF4, ZFP36, ETFRF1, CWC25, BLCAP, ZNF277, MPZL3, MXI1, REPS1, EPHB6, UBA5, HELZ, KPNA3, IGSF3, CGRRF1, UBE4B, EDC3, YIPF6, NFYB,
PTPRN2, ZNF286B, RPL41, MAP4K5, SLC29A1, ZNF816, CCDC138, ZNF530, NDUFAF3, GBA1, CAVIN1, COMMD7, TPPP3, OPA1, SEC63, EIF2B1, PCK2, ZNF41, LYVE1, GALNT11, PICK1, CSKMT, CREM, SYNJ2BP-COX16, TM7SF2,
ITGB3BP, CCAR1, NIF3L1, TMEM108, COL15A1, CYB5A, SAP18, MARK3, PLA2G15, FLT3LG, UPF2, SNRNP40, OSBPL5, ERO1B, RASGRP1, CES2, SRP9, NOL12, PMPCA, HSBP1, ZNF18, KIFBP, POLR1E, POLE4, SNRPB2,
NDUFA7, DENR, SENP5, BFAR, MARCKSL1, ZNF582, APBB1, GPR160, MRPL45P2, MZT2B, RPS19, ALOX5, ABHD13, DBT, BOD1L2, LSM14A, IRAK4, MEST, ARB2A, PBRM1, PISD, CNDP2, HMGXB4, ZNF813, BZW1,
ZNF765, FKBP10, RAB4B, DDX54, ZNF431, GGA2, TIAL1, ECD, EIF2D, STAMBP, COG3, TUT1, ZDHHC24, MRPL47, FLYWCH2, ZNF707, ARHGEF26-AS1, FBXO24, ATPAF1, CEP20, BAIAP3, SMYD3, CCT8, MED31, PCSK9,
RAB35, SDR42E1, FAM168B, CCM2, RAD51D, NLRP4, EPAS1, PPM1K, MIR138-2, OTULIN, ZNF136, NOXA1, RBM19, GCKR, MPZL1, PRPF4, HSP90AA1, CHST2, PABPC4, ERICH6, B2M, ZNF695, TAB1, CEND1, RPL9,
GPALPP1, FERMT2, RABGGTB, ZNF518B, KIF22, ATG2B, VHL, CNOT6, APEX1, GTF2H5, ATG16L1, ZNF461, POLR2B, TET1, RTN4IP1, ADAR, DHRS1, TRIM62, NUP210L, STIMATE, PRMT5, BRIP1, SPC25, HMGN3, MFAP1,
GHDC, SAAL1, MAT2A, LARS1, DUS2, RECQL4, EFCAB11, VTA1, MIR3928, GNAO1, EIF4G1, DCTN1, ANKRD31, RBM23, NIPSNAP3B, F2RL2, H2AC8, TRAPPC4, GNAL, COMMD4, RDH13, BTG3, KATNIP, LDLR, ZNF879,
GTF3C4, ACADS, AREL1, NXF1, LIG4, SSB, EIF3M, OSBPL3, MBD3, HAGH, SDHC, ABCC5, NFKBIA, MERTK, NDUFB7, ERCC6L, THYN1, TREX1, KASH5, ADGRF4, SAMSN1, RPL37A, ZNF474, BBS1, SLC43A2,
SPIN2B, ZNF205, NAP1L4, VTRNA1-3, SRRM1, INO80B-WBP1, RARS1, HIGD2B, CRADD, FOXRED2, SYNJ2BP, SUCLA2, DHX38, FDX2, MIR4453, STK4, DPP3, ABCA11P, BCAS2, MAPK8IP3, ZFP82, UBP1, DPH7, GOSR2, PJA1,
C1GALT1C1, CELSR3, SMAP1, UPF1, TDG, CEP57, BCL2L2-PABPN1, SMG8, PDIA3, DGCR2, EFCAB7, SMYD5, KDELR1, ZNF410, TTC14, PDXDC1, TNNI3, CLASP2, PAQR3, SCG5, RPS10, CORO1B, PEX19, PTGDR2, PRTFDC1,
GADD45GIP1, PRPF18, ZNF20, FAM120AOS, FDPS, DDHD1, GATB, SNHG20, PTRHD1, AGGF1, RPL29, DCLRE1C, SDF2, RGS9, HDAC3, MFN2, KDELR2, H3C1, YKT6, RAD54B, CCNO, MGAT4B, NUDT16, GNPTG, PNN,
RNF216P1, CARD9, GLCCI1, JAK2, SERPINC1, CSTB, PRELID3A, PDIA6, CD274, MIR4674, PYY, FLAD1, RAB32, SRP14, GLT8D1, MARK2, TMEM68, NAA25, ZNF708, FARP2, GPATCH8, EPB42, PRSS21, IFRD1, TFAP4,
NOP53, ZFYVE1, PCOLCE, PNRC2, SELENBP1, DOK2, DHFR, ZNF266, OXR1, STXBP1, HECTD3, ZNF684, NBR2, YIPF3, SLC25A27, LAS1L, ANKRD44, BCL7A, ZCCHC8, B4GALT7, SLAMF7, IRF9, ANO8, GPX4, ZNF274,
USP38, MAGEB2, RP2, SNRPD2, ZMYM1, INO80B, SLC26A2, FPR1, PPFIBP1, PGS1, AQR, BCAP31, RPRD1A, NAA20, APLP1, ITM2A, GOLM2, DCBLD2, LRRC59, NEMP2, KIF21B, ZNF599, B3GAT3, MIR611, ZNF33B,
E2F2, ZNF25, GPR20, HEBP2, ITSN2, IKBKB, MRPL52, EPG5, RASSF6, SKA1, ARFGAP1, OTUD3, RRP1B, NAT9, KRR1, MED6, DDX46, ACADVL, ZNF615, MAP7, TMEM126A, PSAP, ZNF586, CEP78, DPH3,
MIR4252, EPOR, EIF4A3, GLB1L, BID, GNL2, MIAT, PSMD6, ZDHHC9, DHX58, ZNF234, ARHGEF12, DNAL4, SECISBP2L, APBB2, SPRYD4, WNT11, CAV1, DOCK2, NSMCE1, BEX4, MIR4707, FCHSD1, ZNF396, METTL2B,
ST3GAL5, AASDH, EIF2B3, KARS1, DCAF10, MBTPS2, CUL1, SCAMP3, GEM, PSMC6, AMACR, PRMT7, RARB, WDR24, TUBAL3, DNAJC17, ISL2, CALML4, POLK, CSAG1, ZFR, HAT1, NOC4L, ALDH1B1, PRR14,
EMX1, ETF1, NARS2, ASPH, NAA16, ZNHIT2, OAS3, HILPDA, NSUN3, FAHD2B, PRIM1, SINHCAF, LINC01446, SLC35G1, NOA1, MMS22L, CDK5RAP3, ANKEF1, PFDN4, ABLIM3, MFAP3, CTF1, COX16, RBAK, ZNF35,
MIR1307, PRPSAP1, ARL8B, ARMC2, ADO, HLF, DTYMK, BST2, TCOF1, TRPC2, RARS2, SLC27A2, WDR70, SRSF6, POLR2J, TOMM7, NADSYN1, NDUFA6, ATIC, CASTOR1, GZMM, GPRC5B, SRSF1, MED18, GUSBP1,
FGGY, LRCH1, CKB, SERPINF1, VAX2, EGFL7, XTBD1, HABP4, CPA6, RUBCN, SMG9, KBTBD6, UFSP1, WRAP73, SEC31A, ZNF525, MOCOS, EID2, PML, UBE2Z, QARS, SNORD52, CCDC169, MBD2, ZNF611,
AP2A2, WDTC1, HEATR5A, MIR3191, CNPPD1, TARBP2, MYL6, UBE2D4, INPP5J, BBX, ITCH, PSMC3, POLDIP2, MIR1208, XRCC4, KLHL42, CCDC169-SOHLH2, ZNF180, MIR4690, USP25, SNORD111B, NFS1, SAYSD1, GPR180, RNF130,
NELFB, PSTPIP2, MCCC1, HBD, WDSUB1, IMPACT, HSP90AB1, ZNF17, CYP17A1, FGF14-IT1, FNIP1, OTUD6B, STIMATE-MUSTN1, IER5L, CHAF1B, RPA1, CLCF1, IPO4, RNF181, CAMLG, CCDC51, CSF2RB, VTI1A, NDUFAF1, OGDHL,
POLR2C, ZBTB24, DNAL1, BIRC3, PACSIN1, SMUG1, MIR570, QKI, ZNF283, ALDOA, ZNF215, CTBS, RPS19BP1, SPCS2, ZNF76, ARHGEF18, ZNF337, C1QL4, ZFYVE27, TCEANC2, NDUFA2, SLC12A6, SDHA, CEBPA, ARRDC2,
C1RL, NCKIPSD, NTAQ1, EIF3G, PRDX5, RUSC1, MAT2B, INTS5, LSM7, LIPT1, TRMT10B, PTMS, IQCC, PLAAT3, INO80, YWHAE, ATP10D, CALB2, ACER2, PNKP, GOLGA2, CD320, TCTN1, MRPS25, KBTBD4,
DPY30, COPS2, RPL5, MPP3, BDKRB2, CHUK, EVC, RUNDC3A, RPIA, ST7-OT4, ERF, BRMS1, NDUFA12, ACTN1, IL17RC, ZNF230, SIGLEC17P, ARF3, SND1, TMEM132A, UTP18, LAP3, TGFB2, TNFRSF8, RHCE,
CIAPIN1, NRROS, ZNF788P, TRIP4, MINDY1, PEMT, RALGPS1, CECR2, PGBD4, CIZ1, EHHADH, PSMA3-AS1, PTCD2, MAN1A1, ABHD2, MIER3, CBX8, PRPS2, ZC3H7B, CTNND1, MAGEA1, TSC22D4, SRPX2, GTF2A1, CUL9,
CCT4, DDX18, PPP2CB, MRPL38, GMFG, AQP11, NAA38, CLIC4, CPS1, SLC25A6, LIMA1, ZNF562, LYZ, ZNF441, DRAP1, MOSPD2, SPEF1, CEBPD, S100A13, AFAP1-AS1, PMS2P4, SP140L, APOC1, LYRM4, SPOPL,
HEATR1, RPS7, FXYD4, PEX11G, RPS6KB2, SIRT2, DENND2C, NRF1, IP6K2, TPT1, OSTF1, ZNF248, DDX39A, IFRD2, SUMO1P1, AQP10, ADAT1, PLOD1, OPN3, SDAD1, TMEM170A, CALCRL, RCC1, NECAB3, NPHP3-AS1,
CNIH4, XYLT2, PPIF, FRG1BP, JADE3, ZNF227, ENO2, CYP51A1, RPL19, RHAG, CCDC13, ABCG1, TBC1D5, PRKRIP1, PTTG1IP, IL2RG, CCT5, NUP43, ANKRD13C-DT, CD46, HARS1, NR2F2, ZNF213, ACTL6B, CTNNA2,
VPS13B, TRAM2, DOK4, ZNF572, EVI5, KLHL5, ETS2, TRAK2, RPS10-NUDT3, MCM10, PDIA5, SPATA4, CCDC15, RGS5, PRPF8, ANO10, FOXA3, NOB1, ZNF276, TMEM14C, NEMP1, TXNDC16, NAXD, PIGY, GTF2IRD1,
ACP6, SPAG8, SRSF9, EEF1G, MVD, NOD1, CCDC8, CSRP1, CCDC57, ZNF37A, DCTN5, ABHD1, ELF1, TOMM5, ZNF689, MTMR2, MED4, KIF6, TRIM37, CDH24, TRUB1, DISP2, PPP1R14A, YWHAQ, GPS1,
PLEKHF2, GPATCH4, PLSCR3, YWHAB, RNF166, PALM3, POU4F1, ZNF169, DHX37, STK11IP, ATP1A1-AS1, MAGEH1, CSPG4, IK, SLC30A5, KAT2A, TRIM68, PRDM1, PIGF, HGSNAT, OFD1, BECN1, ZBTB3, TMEM131, ART1,
ASNSD1, ENTPD3, TRAPPC2L, FLCN, SSR1, SLIRP, TBX15, MTERF1, KMT2E-AS1, BAK1, FBXW2, METTL6, TTLL4, PDHA1, MRPL16, SCLT1, PTPN23, GCC1, HNRNPC, FAHD1, CCNI, PIGX, PLCG1, SS18L2, RNF141,
ULK4, AP2S1, FGF9, RNF185, URGCP-MRPS24, PIGG, H2AC12, TSC22D3, QRFP, ZSWIM1, UNC13B, UBE2V1, LINC00221, TRPM4, ACP2, TKFC, EFNA4, UBE3A, CELF1, EEF1A2, DDX52, SMARCD1, UXS1, WDFY1, RPS15,
MRPL20, ZNF593, PHF20, KCNJ6, COPS9, ITGB1BP1, CAPZA2, S100PBP, ZNF783, MAGEA12, ORC3, SFI1, L3MBTL2, DNAAF1, RAD21L1, SPINT1, MIR3917, YIPF5, TM9SF1, TBCD, DDX12P, MRPL49, ZNF282, BTN2A3P, SLC19A1,
SMAGP, CAV2, ACAD10, ZNF816-ZNF321P, CENPV, CDK11B, FBXL2, WDPCP, POLR2I, ASF1A, RASGRP4, XPC, LMAN2L, PIP4P2, TUBD1, SLC7A5, CAMK2N1, GINS2, PPP1CC, LDHD, TMEM14A, RHBDD2, SNHG3, DDB1, CDKAL1,
PSMD1, XIST, RPLP0, MIR2110, TP53TG1, PSMC1, GJA9, UTP20, TYRO3, NLN, FBXL3, HMGCL, ZNF438, RAB11A, CCAR2, PDCD7, FAU, TBCEL, RSRC2, TXNDC2, DNAJC8, ABCB9, UMPS, PSMD10, SEPTIN8,
RAD52, ZNF696, BCL2L2, FXR1, SEC14L1, RANBP2, GRN, CINP, MTO1, GTSE1, VPS37B, PLXNB3, SCARNA16, CSGALNACT2, MARCHF3, RSAD1, EARS2, INTS3, KLHDC1, GPATCH11, SLC25A39, FOSL1, CPA4, ZNF485, SARNP,
RNF139, DNAJB2, BCAS4, ELOVL5, TDRKH, SNAR-G2, MEGF8, RASA3, PTPRU, MEF2B, MBLAC2, RBM3, RPL26L1, EGR4, UBE2A, SCARNA13, NDUFS3, SH3BP1, CYC1, UGGT1, TEFM, LRRC20, ACBD6, MMP19, PPP1CA,
LANCL1, THSD1P1, TMEM185A, GSR, SLC46A3, F2R, ALDH18A1, RIOK1, IFT70A, INCENP, CDC37, PGGHG, VPS39, GPAA1, CEP76, ABHD4, ACSF3, RANBP6, RPTOR, ZDHHC16, TRAPPC2B, CYTH4, MRPS10, HEY2, ICAM1,
OCRL, CTSL, XPNPEP1, NDUFB10, TXNL1, TATDN3, B9D2, HACD3, ZNF211, EPN1, HSD17B7P2, JMJD8, LONP1, MARS2, MAPK8IP1, GPN3, ATRIP, MIPOL1, RILPL2, EAF1, DROSHA, NAT14, SELENOO, PARK7, ANP32E,
POC1A, SASS6, RNF8, RABGAP1, CANT1, ANKRD34A, USP39, DUSP5, FKTN, KIFAP3, CYB5B, PARP10, COQ9, STRADA, CDKN2C, RHOT2, CLSTN3, POLM, MTHFSD, ZNF502, TRMT10C, TMEM135, NHP2, NUDT17, NUP50,
USP15, CXCL8, VPS53, FBXO48, HTR3A, POLR2F, TTC32, SLC25A10, TPX2, COX6B1, SCHIP1, PGD, LIMK2, HOXC9, PRORSD1P, ACTB, CFDP1, PLPBP, SUV39H1, SDC1, ZNF23, SDHAF1, OSBPL6, EXOC7, UNC79,
PLEKHM3, SH2D3C, DNAJC11, AIMP2, GALNT18, SYMPK, TOMM22, ZNF714, CENPO, SAC3D1, MRPL21, TNIP2, TAF2, TPST1, CES3, TTLL6, RHOV, ITPA, CCDC47, MX1, PTPN6, MAPT, KIF5A, LRSAM1, TMEM106C,
VEZT, KIF11, DDX47, UBE2DNL, PIK3CG, EGLN3, SAE1, EP400, LSM4, ZNF333, HPCAL4, PNPT1, DNAJC1, SRSF10, ULBP2, HM13, ATF6, WASHC2C, DUT, MAST4, CTDSPL2, KIF21A, ZNF148, AK4, EIF4EBP3,
ATG4A, SLC25A44, RAB11FIP2, ZNF480, NEK11, C1D, FBF1, DIXDC1, NEDD1, GPD1L, EIF3J, TP53I11, AK1, RFPL4B, KLHL17, ERI1, GPNMB, VPS28, EXOC1, TMEM161A, TIGD7, PDZD7, SNAPIN, IPO13, RBM20,
G3BP2, BROX, PPP1R21, BAG4, PLPPR2, YTHDF2, FIG4, OSGEP, TSPYL6, AIFM2, QTRT1, RABEP1, TMEM169, RABL2A, SSR2, ACKR3, KDM3A, CDK11A, ABCA17P, CTSZ, CSNK1A1P1, OPN4, ARCN1, SH3BGR, TBCCD1,
EIF3K, RAD51C, ZNF761, ATOSA, MIR3178, TMBIM1, ZNF587, POLR2M, TMCO1, CCDC87, PCDHB13, FHL3, ZNF510, NARS1, IL12A, CCDC93, PRPSAP2, TMEM94, WDR83, ZNF576, CWF19L2, PSPH, SYT10, SMCHD1, TLCD3A,
STYXL1, STARD5, TNFRSF10B, DHX40, TMEM62, R3HCC1, FLOT2, SPA17, PDS5A, SMARCD2, DYNLT3, AGL, NACC2, TIPIN, TARBP1, ZNF540, SGO2, NOP2, TMEM53, PALS2, TIMCC, ZCCHC4, IFITM1, SEZ6, GTF2A2,
MRPS9, TBC1D25, TMEM51, NSUN5, UBE2O, DMAC2L, YPEL2, MAP3K20, UBAC1, RRP7A, GATAD1, LSM6, RABEPK, CHMP6, FBXO21, LRRC40, TCN1, CGB1, NUDC, ZNF585B, MICU1, TMEM97, ZNF75A, XRCC5, METAP2,
MOSPD1, PCDHGA11, IL10RA, SLMAP, CENPC, ZNF776, H2BC9, SPTA1, S100P, CCDC63, NXPE3, ASL, MRPS16, RBBP9, MAP1S, IFI35, DCAF4L2, DYNC1LI2, POLR2J2, STK16, MAN2B1, SERP1, CCDC117, ZNF501, AXIN1,
DSTYK, GUSBP4, WASHC5, NME9, CLDND2, AKAP11, FYB1, ACTL8, NME3, REPIN1, RNF103, TMED3, ATP5F1D, SACK1D, LUC7L3, WDR77, PITPNM1, OTUB2, TMED2, FIBP, EDEM2, SLC33A1, ZNF551, MIR9-2, RAB2B,
PYGL, ATP5MF, BAD, GSPT2, GTF3A, CASP8, HINFP, DEPDC1B, ZNF30, UCHL5, RPL12, SGSM3, DPAGT1, CALB1, ZNF468, KLHL25, IFT88, MIR1322, MIR3661, RRP12, NUP93, CPSF7, RWDD2A, XRCC1, RNU11,
CCNJ, NCSTN, LINC00200, LIX1, TAB3, PSMC5, CCDC167, NFYA, NFKBIZ, IMPDH2, CPSF1, CCDC191, ZSWIM3, XPO5, SLC25A46, TEF, SYK, SNRPC, SLC7A6OS, HIF1AN, RPL36AL, CAPN7, FBXL9P, BBC3, ZNF430,
CEP55, GPR85, MOK, HSF2BP, ACTA2, PSMA6, MRPL9, TAF1C, DPP7, KIF23, ZC3HC1, RMND1, UBR3, PTBP1, SLC10A7, GPCPD1, ORAI1, TCHP, SLC25A20, MTCP1, PA2G4, FAM180A, SCARB2, CLEC16A, ADPRS,
SYTL1, ANKRD27, ABHD17A, POLH, DHX33, NIPAL3, CSTF3, NR4A3, MARS1, CISD3, CWF19L1, ZEB2-AS1, STRIP1, DPH2, MAPKAP1, PRPF31, RPS26, OSCAR, BEX5, RANGAP1, TMEM109, PREB, CPNE8, TERF2, GADD45B,
PANX1, ADGRF3, RPP40, LLGL2, RIDA, ZDHHC20, MCUB, NR1H2, GOLGB1, DYNC1H1, ATP6V0A1, MIR3188, MYLIP, ASTE1, CETN1, FAM50A, UIMC1, NEK5, TTI1, ADIPOR2, MBNL2, SMG6, FBXO32, ZFYVE16, ELP4,
HMGB3, CTSC, RADIL, AKAP1, CSTA, PABIR1, ZNF845, TIMM8A, TESK2, MRPL58, POLR2J3, TMEM120A, GIT2, HNRNPUL1, LRRC36, ZBTB44, PELI1, SPIDR, ARL2-SNX15, PACRGL, ZNF226, AP1AR, MMUT, NPM3, SLC38A7,
PIP4K2C, RPL36, TMEM50B, AIDA, MMP17, ZSCAN21, U2SURP, OSBPL7, YIPF1, ZNF224, DRC2, EMG1, UCK1, TBC1D23, ANKRD33, LACTB, VPS25, IRAG1-AS1, DNAJB1, DECR2, PWP1, DKKL1, CPZ, HSPA8, CWC15,
IQGAP3, NIFK, NOP10, ATP6V1G1, MIGA1, NCAPH2, CIMAP1C, BAIAP2L1, PCNX1, SETD4, FBXW8, ENTPD6, SNAP25, SNX13, NUDT18, ARL2, MED30, CCDC159, SLC35E4, SRSF11, SMU1, DLEU1, NDUFA11, RAB30, ABRAXAS2,
TESMIN, MED12, ABCA5, RALY, ERCC6, BMS1P4, CST3, NLE1, CC2D1A, SUZ12, RPL27, PIP4K2A, AP1S1, SEMA7A, ACOT7, APBB3, PCMTD2, ZNF619, AK9, MRPS21, MAP2K6, USE1, POMT1, STAG1, ODF2,
TBX1, NEUROD4, MUC4, CEBPZ, KLHL32, COA8, SEC23B, EXOSC7, FERMT3, MAD2L1BP, PCCA, OSTM1, RPS15A, CLEC11A, RNF216, RPS14, ZNF300P1, MIR423, MCRS1, NPHP1, BCL9, FCF1, GMEB2, ANKRD46, ESAM,
ZMIZ1, RNF113B, AQP8, PSMB7, CDCA5, SRRD, ABCF3, LITATS1, RBM41, APTX, ZNF781, MANBAL, NUP98, USP8, RAB3B, FAM149B1, ATN1, HAUS5, GAR1, SUPT5H, PDLIM3, ZC2HC1A, KIF3A, MIPEP, PLEKHF1,
DCUN1D2, LTK, HPGD, ZNF681, NAE1, PSEN1, KLHDC3, SPI1, PIGT, MIR591, RELT, TOB2P1, ZNF257, FSCN1, F5, NFAT5, WDR82, UBE4A, BUD13, ZBTB37, RNF207, SYN1, OLA1, TMEM214, BIVM,
AKAP10, TRIP6, ALS2, CFAP74, EIF2S1, FAHD2A, DEGS1, UBASH3A, SBF2, WDR5B, SLC16A6, TPI1, ATXN7L2, EREG, GTF2B, ZNF331, FUNDC1, CUEDC2, MIR22, CEP83, ADGRD1, KIAA0319, LHFPL5, GIMAP2, RFC5,
POLRMT, STEAP3, PPIE, RPS20, NAPB, CXXC1P1, CCDC86, LINC00494, AP3B2, ZNF324, NIP7, TLE3, ZNF44, LMOD1, AKAP17A, RAB4B-EGLN2, OSMR, PMFBP1, ESPL1, GPR3, SREK1IP1, PFKFB2, CSRNP2, RPL13, ARMC1,
CREB1, ZNF45, MPP1, TENT2, NUBPL, YEATS2, WTAP, MED21, ADNP2, HK1, TSLIG3A, SPATA24, CCR4, ZBED8L, RTKN2, POLR3D, HLA-E, MTIF2, ZNF500, GK5, CAPN6, DCAF5, CENPF, TAPT1, MTA2,
SYNPO2, GINS1, KRT19, NISCH, ZRSR2, STMN1, NECAP2, CD33, TOR1B, TXN2, ZNF222, ATP5MF-PTCD1, TERF2IP, CMC4, TGM2, CALHM5, CTNS, DNMT3A, PXT1, ZNF674, DSG2, CIAO1, RBMS2, ALG14, SMIM26,
KNL1, MOB3B, DUS4L, ZNF805, CASTOR3P, RBSN, VPS33B, MCRIP2, LEPROTL1, ZC4H2, POLD2, POLD3, GANAB, POLL, KMT5B, TTC27, MAGOH, VPS72, TUBB2B, CEP120, MED15, CCZ1B, ZCCHC24, UBE3D, SMC4,
TMEM129, SLF1
